magnesium ion transport from cytosol to endoplasmic reticulum
Sus scrofa, Gene Ontology annotations

The directed movement of magnesium ion from cytosol to endoplasmic reticulum.

Identifier: GO:0160176
Parent terms: is a cytosol to endoplasmic reticulum transport; is a magnesium ion transmembrane transport
Aspect: biological process
Evidence codes: IBA biological aspect of ancestor; IEA electronic annotation

Genes annotated directly (1):
- TMEM94 (transmembrane protein 94): involved in, IBA; IEA
